GO0071346 cellular response to interferon gamma
Mus musculus, miEAA, miRWalk GO mature

microRNAs (4):
mmu-miR-122-5p, mmu-miR-146a-5p, mmu-miR-181a-5p, mmu-miR-9-5p
